Organism: Homo sapiens
Source: Gene Ontology annotations
Aspect: biological process
Evidence codes: IDA direct assay; IEA electronic annotation; IMP mutant phenotype

Genes annotated directly (11):
- OTUD4 (OTU deubiquitinase 4): involved in, IDA (part of antiviral innate immune response) PMID:36943869
- OTUD6A (OTU deubiquitinase 6A): involved in, IDA PMID:23827681
- OTUD3 (OTU deubiquitinase 3): acts upstream of or within, IDA PMID:26280536 | involved in, IDA PMID:23827681
- USP37 (ubiquitin specific peptidase 37): involved in, IDA PMID:21596315
- OTUD7B (OTU deubiquitinase 7B): involved in, IDA PMID:20622874; IDA PMID:23827681; IEA
- VCPIP1 (valosin containing protein interacting protein 1): involved in, IDA PMID:23827681
- OTUB2 (OTU deubiquitinase, ubiquitin aldehyde binding 2): involved in, IDA PMID:23827681
- OTUD7A (OTU deubiquitinase 7A): involved in, IDA PMID:23827681; IEA
- USP30 (ubiquitin specific peptidase 30): involved in, IDA PMID:25621951
- YOD1 (YOD1 deubiquitinase): involved in, IDA PMID:23827681; IMP (part of negative regulation of retrograde protein transport, ER to cytosol) PMID:24068323
- TNFAIP3 (TNF alpha induced protein 3): involved in, IDA PMID:23827681

GO term: protein K11-linked deubiquitination
A protein deubiquitination process in which a K11-linked ubiquitin chain, i.e. a polymer of ubiquitin formed by linkages between lysine residues at position 11 of the ubiquitin monomers, is removed from a protein.
Identifier: GO:0035871
Synonyms: protein K11-linked deubiquitinylation; protein K11-linked deubiquitylation
Parent terms: is a protein deubiquitination
